# streak gonad

Organism: Mus musculus
Source: Mouse Genome Informatics, Mammalian Phenotype annotations of single-gene genotypes

impairment of genital ridge development; aplasia of gonadal tissue which is sometimes replaced with functionless tissue

Genes whose perturbation gives this phenotype (1):
- Wt1 (WT1 transcription factor): Wt1<tm2Asc>/Wt1<tm2Asc> PMID:11509181

Identifier: MP:0002214
Synonyms: gonadal streak
Parent terms: is a abnormal primary sex determination; is a abnormal reproductive system development
